Organism: Homo sapiens
Source: miEAA, miRWalk Pathways mature

microRNAs (7):
hsa-miR-124-3p hsa-miR-155-5p hsa-miR-181a-5p hsa-miR-26b-5p hsa-miR-324-5p hsa-miR-335-5p hsa-miR-484

microRNA set: WP496 Steroid Biosynthesis
